Organism: Homo sapiens
Source: Enrichr library Virus-Host PPI P-HIPSTer 2020
Set type: human proteins that interact, or are predicted to interact, with a virus or viral protein
Resource: http://phipster.org/

Genes (30):
- BAG3 (BAG cochaperone 3)
- BRCA1 (BRCA1 DNA repair associated)
- CD8A (CD8 subunit alpha)
- CSNK2A1 (casein kinase 2 alpha 1)
- EGFR (epidermal growth factor receptor)
- ELAVL1 (ELAV like RNA binding protein 1)
- ESR1 (estrogen receptor 1)
- EZR (ezrin)
- FN1 (fibronectin 1)
- GRB2 (growth factor receptor bound protein 2)
- ITGA4 (integrin subunit alpha 4)
- MSN (moesin)
- PFAS (phosphoribosylformylglycinamidine synthase)
- RAD23B (RAD23 nucleotide excision repair protein B)
- RB1 (RB transcriptional corepressor 1)
- RBL1 (RB transcriptional corepressor like 1)
- RBL2 (RB transcriptional corepressor like 2)
- SQSTM1 (sequestosome 1)
- SRC (SRC proto-oncogene, non-receptor tyrosine kinase)
- SUMO1 (small ubiquitin like modifier 1)
- SUMO2 (small ubiquitin like modifier 2)
- TARS1 (threonyl-tRNA synthetase 1)
- TP53 (tumor protein p53)
- TRIM28 (tripartite motif containing 28)
- TXN (thioredoxin)
- UBC (ubiquitin C)
- UBD (ubiquitin like modifier D)
- VARS1 (valyl-tRNA synthetase 1)
- VCAM1 (vascular cell adhesion molecule 1)
- VHL (von Hippel-Lindau tumor suppressor)

Gene list: Human papillomavirus type 12 early protein (gene: E7)
